5'-flap endonuclease activity
Canis lupus familiaris, Gene Ontology annotations

Catalysis of the cleavage of a 5' flap structure in DNA, but not other DNA structures; processes the 5' ends of Okazaki fragments in lagging strand DNA synthesis.

Identifier: GO:0017108
Synonyms: 5' flap endonuclease activity
Parent terms: is a DNA endonuclease activity, producing 5'-phosphomonoesters; is a flap endonuclease activity
Aspect: molecular function
Evidence codes: IBA biological aspect of ancestor; IEA electronic annotation

Genes annotated directly (2):
- SLX1A (structure-specific endonuclease subunit SLX1A): enables, IEA; IBA
- MGME1 (mitochondrial genome maintenance exonuclease 1): enables, IBA

Genes annotated directly: enables, IBA; IEA (5):
DNA2, EXO1, FAN1, FEN1, GEN1
